KYSE450 OESOPHAGUS
Homo sapiens, Enrichr library Cancer Cell Line Encyclopedia

Set type: genes highly expressed in a cancer cell line relative to other lines
Resource: https://portals.broadinstitute.org/ccle/home

Genes (91):
- TSLP (thymic stromal lymphopoietin)
- CPSF4 (cleavage and polyadenylation specific factor 4)
- ALDH3A1 (aldehyde dehydrogenase 3 family member A1)
- LOC100129794
- XRRA1 (X-ray radiation resistance associated 1)
- ZNHIT2 (zinc finger HIT-type containing 2)
- LOC401068
- COPZ1 (coat protein complex I subunit zeta 1)
- EGFL6 (EGF like domain multiple 6)
- LOC100128881
- TXNL4B (thioredoxin like 4B)
- KRT5 (keratin 5)
- NRG1 (neuregulin 1)
- DMRT2 (doublesex and mab-3 related transcription factor 2)
- PVT1 (Pvt1 oncogene)
- SESN3 (sestrin 3)
- CHCHD2 (coiled-coil-helix-coiled-coil-helix domain containing 2)
- SPTSSB (serine palmitoyltransferase small subunit B)
- THAP6 (THAP domain containing 6)
- ATF3 (activating transcription factor 3)
- FIP1L1 (factor interacting with PAPOLA and CPSF1)
- RNF25 (ring finger protein 25)
- GJA3 (gap junction protein alpha 3)
- GPC3 (glypican 3)
- LYSMD4 (LysM domain containing 4)
- P2RY1 (purinergic receptor P2Y1)
- LOC283104
- LINC01512 (long independently transcribed non-coding RNA 1512)
- ALOX12B (arachidonate 12-lipoxygenase, 12R type)
- DUSP11 (dual specificity phosphatase 11)
- STX5 (syntaxin 5)
- THNSL2 (threonine synthase like 2)
- RTCB (RNA 2',3'-cyclic phosphate and 5'-OH ligase)
- UFSP1 (UFM1 specific peptidase 1)
- E2F4 (E2F transcription factor 4)
- LINC01816 (long independently transcribed non-coding RNA 1816)
- TAS2R3 (taste 2 receptor member 3)
- MPPED2 (metallophosphoesterase domain containing 2)
- KLHDC7B (kelch domain containing 7B)
- MTERF1 (mitochondrial transcription termination factor 1)
- KRT15 (keratin 15)
- DAPL1 (death associated protein like 1)
- TTC39B (tetratricopeptide repeat domain 39B)
- DMRT3 (doublesex and mab-3 related transcription factor 3)
- LOC440028
- FAM227B (family with sequence similarity 227 member B)
- LOC100506714
- IFNE (interferon epsilon)
- PRELID3A (PRELI domain containing 3A)
- MED10 (mediator complex subunit 10)
- LOC100507443 (uncharacterized LOC100507443)
- EOMES (eomesodermin)
- TSLIG2 (tRNA splicing ligase complex subunit 2)
- LOC100507086
- DRG1 (developmentally regulated GTP binding protein 1)
- LOC100507495
- DSG3 (desmoglein 3)
- LOC440173
- APTX (aprataxin)
- ALKBH1 (alkB homolog 1, histone H2A dioxygenase)
- WDR74 (WD repeat domain 74)
- NR2E1 (nuclear receptor subfamily 2 group E member 1)
- MRPS17 (mitochondrial ribosomal protein S17)
- TMEM52B (transmembrane protein 52B)
- SCGB1A1 (secretoglobin family 1A member 1)
- SOX1 (SRY-box transcription factor 1)
- CIAPIN1 (cytokine induced apoptosis inhibitor 1)
- CCT6B (chaperonin containing TCP1 subunit 6B)
- FLJ20444
- PRDM13 (PR/SET domain 13)
- CASC2 (cancer susceptibility 2)
- ZNF408 (zinc finger protein 408)
- ZNF19 (zinc finger protein 19)
- IRX4 (iroquois homeobox 4)
- IRX1 (iroquois homeobox 1)
- RBM18 (RNA binding motif protein 18)
- PISD (phosphatidylserine decarboxylase)
- KRT13 (keratin 13)
- GCC1 (GRIP and coiled-coil domain containing 1)
- RAE1 (ribonucleic acid export 1)
- DNAJA3 (DnaJ heat shock protein family (Hsp40) member A3)
- GLIS3-AS1 (GLIS3 antisense RNA 1)
- PCDH19 (protocadherin 19)
- TDRD5 (tudor domain containing 5)
- OASL (2'-5'-oligoadenylate synthetase like)
- PTPRZ1 (protein tyrosine phosphatase receptor type Z1)
- C4orf36 (chromosome 4 open reading frame 36)
- BNIP1 (BCL2 interacting protein 1)
- LOC401317
- ZNF556 (zinc finger protein 556)
- SLC7A6OS (solute carrier family 7 member 6 opposite strand)
